# Pneumonitis

Organism: Homo sapiens
Source: Harmonizome dataset DisGeNET Gene-Disease Associations
Set type: disease
Association: gene-disease associations curated from genetic association studies
Measurement: genetic association by data aggregation from genome-wide association and other genetic association studies

Genes (658):
ABCA1 ABCA3 ABCF1 ABHD6 ABL1 ACE ACE2 ACKR3 ADA ADAM17 ADAM8 ADIPOQ ADORA2A ADORA2B ADORA3 ADRB2 AGER AGT AHR AHSA1 AIM2 AIMP2 AKR1B1 AKT1 AKT2
ALB ALDH7A1 ALK ALOX12 ALOX15 ALOX5 ANGPT1 ANGPT2 ANK1 ANXA2 ANXA5 AOAH AOC2 AOC3 APEX1 APOA1 APOE APRT AQP1 AQP4 AQP5 AR AREL1 ARG1 ARHGEF2
ARHGEF5 ARSA ASCC2 ATF3 ATG16L2 ATG7 ATM BCL2 BCL6 BDKRB1 BECN1 BMP4 BMP6 BPIFA1 BPIFB1 BRAF BRD4 BTRC BUD23 C3AR1 C5AR1 CALCR CALR CARD10 CARD11
CASP1 CASP3 CAT CAV1 CBLL2 CCL11 CCL13 CCL17 CCL18 CCL19 CCL2 CCL20 CCL21 CCL22 CCL24 CCL26 CCL3 CCL4 CCL5 CCL7 CCL8 CCN1 CCN2 CCR1 CCR2
CCR3 CCR4 CCR6 CCR7 CCR8 CCR9 CD14 CD2 CD200 CD274 CD28 CD40 CD40LG CD44 CD46 CD5L CD74 CDKN2A CEACAM5 CEL CEMIP CFAP97 CFD CFHR1 CFP
CFTR CHI3L1 CHIA CHRM3 CHRNA4 CHST7 CHUK CIRBP CKLF CLCN3 CLDN1 CLDN7 CLEC1B CLEC6A CLEC7A CLEC9A CLOCK CMKLR1 CNR2 COL1A1 COL3A1 COLEC11 CREBBP CRISP2 CRK
CRLF2 CRP CSF1 CSF2 CSF3 CTLA4 CTNNB1 CTSA CTSG CTSS CUX1 CX3CL1 CXCL1 CXCL10 CXCL12 CXCL13 CXCL2 CXCL5 CXCL8 CXCL9 CXCR2 CXCR3 CXCR4 CXCR6 CYBB
CYP1A2 CYP2A13 CYP2B6 CYSLTR1 DCD DECR1 DEGS1 DGCR8 DNASE1 DPP4 DROSHA ECE1 EDN1 EDNRA EGF EGFR EGR1 ELANE ELN ENTPD1 EPG5 EPHA2 EPHX2 EPO ERBB2
ESAM ESR1 ESR2 ETS2 EXO1 F2R F2RL1 F3 F8 FABP4 FABP5 FAS FASLG FCGR1A FCGR2B FCGR3A FCGR3B FDPS FER FES FEV FKBP4 FLT3LG FOS FOSB
FOSL1 FOXD1 FOXF1 FOXM1 FOXN1 FOXO3 FOXP3 FPR1 FPR2 FST FXN FXYD5 GABPA GAS6 GATA3 GCLC GCLM GDF15 GDF2 GEMIN4 GGPS1 GHRHR GLA GPRC5A GPT
GPX1 GRAP2 GRN GSDMB GSR GSTM1 GSTP1 GTF2H4 GZMB HAVCR1 HAVCR2 HBEGF HDAC6 HIF1A HLA-C HLA-DOA HLA-E HMGB1 HMOX1 HP HPGDS HPX HRG HSD11B1 HSH2D
HSPA1A HSPA1B HSPA4 HSPB1 HSPB2 HSPB3 IBTK ICAM1 ICOS ICOSLG IDO1 IFIH1 IFNA1 IFNA13 IFNAR1 IFNB1 IFNG IGF1 IGF2R IKBKB IKBKG IL10 IL11 IL13 IL15
IL16 IL17A IL17B IL17C IL17D IL17F IL17RE IL18 IL19 IL1A IL1B IL1R1 IL1R2 IL1RN IL2 IL20 IL20RA IL22 IL22RA2 IL23A IL25 IL26 IL27 IL27RA IL2RA
IL2RB IL31 IL31RA IL33 IL37 IL4 IL5 IL5RA IL6 IL6ST IL7 IL9 IMMT IRAK3 IRF4 IRF9 ISG20 ISYNA1 ITCH ITGA5 ITGAV ITGAX ITGB2 ITGB4 ITGB6
ITM2B JAK1 JTB JUN JUNB JUND KCNK6 KCNRG KLF10 KLF4 KLHL2 KNG1 LAIR1 LAMA1 LATS2 LCLAT1 LEP LGALS3 LGALS9 LIG4 LILRB4 LIN28B LOC102723996 LPAR2 LRPPRC
LSP1 LTB4R LTB4R2 LY96 MAP3K19 MAP3K7 MAP3K8 MAPK1 MAPK14 MAPK3 MAPK8 MARCHF1 MARK2 MAS1 MCAM MCL1 MFAP1 MIA MIF MIP MLKL MMP12 MMP2 MMP28 MMP3
MMP8 MMP9 MOK MPO MPPE1 MRC1 MSC MT-CO1 MT-CO2 MTHFR MTOR MUC1 MUC5AC MUL1 MYD88 MYDGF MYLK NAAA NBR1 NCF4 NELFCD NEO1 NFATC2 NFATC3 NFE2L2
NFKB1 NFKB2 NINJ1 NKX2-1 NLRC4 NLRP12 NLRP3 NMU NOD2 NOS2 NOS3 NOTCH1 NPR1 NR1I2 NR2C2 NR3C1 OAS3 OCLN OR10A4 OSM P2RY12 P2RY6 P4HB PARP1 PARP9
PCP4 PDCD1 PDE4A PDE5A PDE7A PEBP1 PECAM1 PER1 PER2 PF4 PGAM5 PGF PHB1 PHLPP2 PI3 PIAS1 PIK3CA PIK3CB PIK3CD PIK3CG PIKFYVE PLA2G1B PLA2G2A PLA2G4A PLA2G5
PLA2G6 PLAAT4 PLCL1 PLD1 PLD2 PLXNC1 PMEL POLDIP2 POMC POSTN PPARG PPP1R11 PRDX4 PRKAR1A PRKCA PRKCD PRKN PRMT1 PROCR PRSS55 PSIP1 PTAFR PTGDR2 PTGDS PTGER3
PTGER4 PTGES PTGS1 PTGS2 PTHLH PTPA PTX3 RAC1 RAD51 RAP1B RARA RASA1 RETNLB RGS2 RIPK1 RIPK3 RNASE3 RNF19A RNGTT RORA ROS1 RPS19 RRBP1 RUNX1 S100A1
S100A12 S100A9 S100B S1PR1 S1PR2 SARS1 SARS2 SART3 SCAF1 SCAF11 SCGB1A1 SCGB3A2 SCT SDC1 SDC2 SDC4 SELL SEMA4A SEMA7A SERPINA1 SERPINB1 SERPINE1 SERPING1 SFRP5 SFTPA1
SFTPA2 SFTPB SFTPC SFTPD SGK1 SGPL1 SIGIRR SIGLEC8 SIRT1 SLC10A1 SLC12A2 SLC17A5 SLC27A5 SLC52A1 SLC52A2 SLC5A1 SLC6A8 SLC8A1 SLIT2 SMC3 SMPD1 SMPD2 SMUG1 SND1 SOCS1
SOCS2 SOCS3 SOD2 SPAG16 SPESP1 SPHK2 SPP1 SPZ1 SST STAT1 STAT3 STK39 SULF1 TAC1 TAGLN TBK1 TBX21 TERT TEX10 TFPI TFRC TGFA TGFB1 THBS1 THBS2
THOP1 TIMELESS TIMP1 TIPE2 TLR2 TLR3 TLR4 TLR9 TM7SF2 TNF TNFAIP3 TNFAIP6 TNFRSF1A TNFRSF1B TNFRSF25 TNFRSF6B TNFRSF8 TNFSF14 TNFSF4 TNNI3 TP53 TPX2 TRAF3IP2 TRAF5 TREM1
TRIM21 TRIM65 TRPA1 TRPM2 TRPM8 TRPV1 TRPV2 TRPV4 TSLP TSPO TTF1 TXN UCN3 USP13 VCAM1 VCAN VDR VEGFA VHL VIP VSIR VTN VWF WDR26 WNK4
WNT4 WNT5A WWP2 XPR1 XRCC1 ZC3H12A ZEB1 ZFP36

Link: https://www.disgenet.org/browser/0/1/0/C3714636
